Organism: Mus musculus
Source: CellMarker 2.0
Tissue: Lymph node
Condition: normal

Marker genes (9):
- Cd274 (CD274 antigen): experiment (PMID 33843587)
- Cp (ceruloplasmin): experiment (PMID 31618654)
- Flt4 (FMS-like tyrosine kinase 4): experiment (PMID 20615255)
- Lyve1 (lymphatic vessel endothelial hyaluronan receptor 1): experiment (PMID 20615255, 31618654)
- Pdpn (podoplanin): experiment (PMID 33843587)
- Pecam1 (platelet/endothelial cell adhesion molecule 1): experiment (PMID 33843587)
- Podoplanin: experiment (PMID 20615255)
- Prox1 (prospero homeobox 1): experiment (PMID 31618654)
- Ptprc (protein tyrosine phosphatase receptor type C): experiment (PMID 33843587)

Cell type: Lymphatic endothelial cell, Lymph node
Cell Ontology: CL:0002138
Papers: Vascular endothelial growth factor-D over-expressing tumor cells induce differential effects on uterine vasculature in a mouse model of endometrial cancer. Reproductive biology and endocrinology : RB&E 2010 (PMID 20615255) | Transcriptional atlas of intestinal immune cells reveals that neuropeptide α-CGRP modulates group 10 innate lymphoid cell responses. Immunity 2019 (PMID 31618654) | Molecular tracking devices quantify antigen distribution and archiving in the murine lymph node. eLife 2021 (PMID 33843587)
